Organism: Homo sapiens
Source: Enrichr library Descartes Cell Types and Tissue 2021
Set type: marker genes of a cell type
Resource: https://descartes.brotmanbaty.org/bbi/human-gene-expression-during-development/

Genes (62):
- RNF220 (ring finger protein 220)
- CLDN2 (claudin 2)
- SLC22A3 (solute carrier family 22 member 3)
- UGT2B7 (UDP glucuronosyltransferase family 2 member B7)
- FGF20 (fibroblast growth factor 20)
- CPM (carboxypeptidase M)
- MAP3K21 (mitogen-activated protein kinase kinase kinase 21)
- SFTA3 (surfactant associated 3)
- ROS1 (ROS proto-oncogene 1, receptor tyrosine kinase)
- DMBT1 (deleted in malignant brain tumors 1)
- SUSD2 (sushi domain containing 2)
- ARSLP1 (arylsulfatase L pseudogene 1)
- IL12A-AS1 (IL12A antisense RNA 1)
- SFTPC (surfactant protein C)
- PALM3 (paralemmin 3)
- ADCY8 (adenylate cyclase 8)
- ITGB6 (integrin subunit beta 6)
- CLDN18 (claudin 18)
- CLDN6 (claudin 6)
- RNU6-944P (RNA, U6 small nuclear 944, pseudogene)
- KCNJ15 (potassium inwardly rectifying channel subfamily J member 15)
- ETV5 (ETS variant transcription factor 5)
- LAMP3 (lysosome associated membrane protein 3)
- PLCZ1 (phospholipase C zeta 1)
- DACT2 (dishevelled binding antagonist of beta catenin 2)
- C10orf90 (chromosome 10 open reading frame 90)
- SFTPB (surfactant protein B)
- TPD52L1 (TPD52 like 1)
- RBBP8NL (RBBP8 N-terminal like)
- FGFR2 (fibroblast growth factor receptor 2)
- GPX6 (glutathione peroxidase 6)
- PPP1R3A (protein phosphatase 1 regulatory subunit 3A)
- ACOXL (acyl-CoA oxidase like)
- LMO7DN (LMO7 downstream neighbor)
- AGER (advanced glycosylation end-product specific receptor)
- CCDC198 (coiled-coil domain containing 198)
- FREM3 (FRAS1 related extracellular matrix 3)
- SLC34A2 (solute carrier family 34 member 2)
- ODAM (odontogenic, ameloblast associated)
- SLC34A3 (solute carrier family 34 member 3)
- EDN3 (endothelin 3)
- IRX6 (iroquois homeobox 6)
- CDH16 (cadherin 16)
- PKHD1 (PKHD1 ciliary IPT domain containing fibrocystin/polyductin)
- H1-9P (H1.9 linker histone, pseudogene)
- PTCSC3 (papillary thyroid carcinoma susceptibility candidate 3)
- SPMIP8 (sperm microtubule inner protein 8)
- HAS3 (hyaluronan synthase 3)
- SMIM43 (small integral membrane protein 43)
- CRLF1 (cytokine receptor like factor 1)
- SLC19A3 (solute carrier family 19 member 3)
- KIF12 (kinesin family member 12)
- PIK3C2G (phosphatidylinositol-4-phosphate 3-kinase catalytic subunit type 2 gamma)
- LHFPL3-AS1 (LHFPL3 antisense RNA 1)
- SATL1 (spermidine/spermine N1-acetyl transferase like 1)
- SP5 (Sp5 transcription factor)
- FAM41C (family with sequence similarity 41 member C)
- SLC10A2 (solute carrier family 10 member 2)
- PGC (progastricsin)
- ATP11A (ATPase phospholipid transporting 11A)
- GGT2P (gamma-glutamyltransferase 2, pseudogene)
- KCNJ5 (potassium inwardly rectifying channel subfamily J member 5)

Gene list: Bronchiolar and alveolar epithelial cells in Lung
